Gene set: SUMOylation of intracellular receptors
Species: Homo sapiens
Database: Harmonizome dataset Reactome Pathways 2024
Link: https://reactome.org/PathwayBrowser/#/R-HSA-4090294
Set type: pathway
Association: protein-pathway associations from curated pathways
Measurement: association by literature curation

Genes (30):
AR, ESR1, HDAC4, NR1H2, NR1H3, NR1H4, NR1I2, NR2C1, NR3C1, NR3C2, NR4A2, NR5A1, NR5A2, PGR, PIAS1, PIAS2, PIAS3, PIAS4, PPARA, PPARG, RARA, RORA, RXRA, SUMO1, SUMO2,
SUMO3, THRA, THRB, UBE2I, VDR
